TBPL1 (Homo sapiens): relations recorded in MSigDB transcription factor motif sets

TBPL1 has its expression controlled by HNF4A; LEF1; MEIS1; MIF; MYOD1; RFX1; RUNX1; SP1; TCF3; ZBTB18.